Structure: presumptive rhombomere 8
Species: Danio rerio
Database: Alliance of Genome Resources curated wild-type expression
Description: Embryonic structure, part of the neural keel, that gives rise to rhombomere 8.
Identifier: ZFA:0001214
Parent terms: is a anatomical entity; is a embryonic structure; part of hindbrain neural keel
Aspect: zebrafish anatomy

Genes expressed here (10):
- hnf1ba (HNF1 homeobox Ba): (Gastrula:Bud, RNA in situ) PMID:19014486
- hoxa4a (homeobox A4a): (Segmentation:1-4 somites, RNA in situ) PMID:9425135; (Segmentation:5-9 somites, RNA in situ) PMID:9425135
- hoxb1a (homeobox B1a): (Gastrula:Bud, RNA in situ) PMID:9425135; (Segmentation:1-4 somites, RNA in situ) PMID:9425135
- hoxb3a (homeobox B3a): (Segmentation:1-4 somites, RNA in situ) PMID:9425135; (Segmentation:5-9 somites, RNA in situ) PMID:9425135
- hoxb4a (homeobox B4a): (Segmentation:5-9 somites, RNA in situ) PMID:16860306; (Segmentation:5-9 somites, RNA in situ) PMID:9425135; 1 more
- hoxd4a (homeobox D4a): (Segmentation:1-4 somites, RNA in situ) PMID:19874812; (Segmentation:5-9 somites, RNA in situ) PMID:17164423; 1 more
- meis1b (Meis homeobox 1 b): (Segmentation:5-9 somites, RNA in situ) PMID:11684652; (Segmentation:1-4 somites, RNA in situ) PMID:11684652
- meis2a (Meis homeobox 2a): (Segmentation:5-9 somites, RNA in situ) PMID:11684652; (Segmentation:1-4 somites, RNA in situ) PMID:11684652
- meis3 (myeloid ecotropic viral integration site 3): (Segmentation:5-9 somites, RNA in situ) PMID:11684652; (Segmentation:1-4 somites, RNA in situ) PMID:11684652
- nr2f5 (nuclear receptor subfamily 2, group F, member 5): (Segmentation:5-9 somites, RNA in situ) PMID:22836912
